Eptesicus fuscus: curated Gene Ontology annotations
Source: UniProt-GOA
Evidence codes: ISS sequence or structural similarity

mitochondrial inner membrane (cellular component, GO:0005743)
- MT-CYB (Cytochrome b): located in, ISS
